# PMC6348405 F6

Organism: Homo sapiens
Source: Enrichr library PFOCR Pathways 2023
Set type: genes read from a pathway figure of a published paper
Resource: https://pfocr.wikipathways.org/

Genes (9):
- ASNS (asparagine synthetase (glutamine-hydrolyzing))
- ATF4 (activating transcription factor 4)
- MTHFD2 (methylenetetrahydrofolate dehydrogenase (NADP+ dependent) 2, methenyltetrahydrofolate cyclohydrolase)
- NRF1 (nuclear respiratory factor 1)
- PINK1 (PTEN induced kinase 1)
- PSAT1 (phosphoserine aminotransferase 1)
- SHMT2 (serine hydroxymethyltransferase 2)
- TRIB3 (tribbles pseudokinase 3)
- TXNRD1 (thioredoxin reductase 1)

Study: PMC6348405
